Organism: Danio rerio
Source: Gene Ontology annotations
Aspect: biological process
Evidence codes: IEA electronic annotation

Genes annotated directly: involved in, IEA (5):
- g6pc1a.1 (glucose-6-phosphatase catalytic subunit 1a, tandem duplicate 1)
- si:dkey-206f10.1 (si:dkey-206f10.1)
- si:ch211-132f19.7 (si:ch211-132f19.7)
- g6pc1b (glucose-6-phosphatase catalytic subunit 1b)
- g6pc1a.2 (glucose-6-phosphatase catalytic subunit 1a, tandem duplicate 2)

Further genes annotated to more specific terms (236):
abcb7, abcc8, abcg4a, abcg8, abhd4, abhd5b, abhd8a, akr1a1a, akr1a1b, aldh3a1, angptl3, angptl4, angptl8, ankrd55, apoa1a, apoa1b, apoba, apobb.1, apobb.2, apoeb, aqp11, aqp4, arl15b, asph, atp13a1,
atp1a3a, atp1b2a, atp2a1l, atp2a3, atp2b3a, atp2c1, atp6ap1a, atp6ap1b, atp6ap1lb, atp6v0a1a, atp6v0a1b, atp6v0a2a, atp6v0d1, atp6v1h, atp7b, ca15b, ca2, calca, calhm5.1, casr, cav1, ccdc47, cftr, cib2, clcc1,
cln6a, cln8, cnnm1, cnnm2b, cnnm4a, cnnm4b, cobll1a, cps1, cyb561, cyb561a3a, cybrd1, cyp39a1, cyp7a1, cyp7a1b, dgat2, dhrs7cb, edn2, elmo1, entpd5a, epas1a, fbxl5, fis1, fitm1, fitm1l, fitm2,
foxi3a, foxo4, fthl30, fxn, fyna, gcga, gcgb, gck, gckr, glis3, glrx3, gphra, gprc6a, hamp, hectd4, herpud1, hif1al2, hkdc1, hnf1ba, homer1b, hpxa, htt, igf1rb, iscub, kcnh1b,
kdsr, klhl3, lamtor1, ldlra, lepb, letm1, lpl2a, lplb, mcu, mcur1, metap1, micu1, micu2, ncoa4, notch2, npc1, nr1h3, nr1h5, ormdl1, ormdl3, osbpl10a, osbpl10b, osbpl11, oxt, park7,
pdzd8, psen1, psen2, ptpmt1, ptprn2, ptprna, ptprnb, rfx6, rgn, rhbg, rhcgb, rhcgl1, ryr1a, ryr1b, ryr2a, ryr2b, ryr3, sco2, selenok, selenon, si:ch211-202p1.5, si:ch73-173p19.2, si:dkey-10f21.4, si:dkey-28b4.8, slc12a10.2,
slc17a6a, slc17a6b, slc17a8, slc24a1, slc24a2b, slc24a3, slc24a4a, slc24a4b, slc26a4, slc26a6.1, slc30a10, slc30a1a, slc30a1b, slc30a5, slc30a7, slc30a8, slc30a9, slc34a1a, slc34a1b, slc39a10, slc39a11, slc39a13, slc39a14, slc39a5, slc39a6,
slc39a7, slc39a8, slc39a9, slc40a1, slc41a1, slc4a2a, slc4a3, slc4a4b, slc4a7, slc66a1, slc7a11, slc8a2b, slc8a3, slc9a1a, slc9a2, slc9a6a, slc9a7, smdt1a, smdt1b, snapin, spx, stab2, stc2b, stim1a, surf4,
sv2bb, tcirg1a, tjp3, tlcd2, tlcd3a, tlcd3ba, tlcd4a, tlcd4b, tmco1, tmem175, tmem178a, tmem44, tmem64, tnksb, trappc11, trpc2a, trpc3, trpc4b, trpc5a, trpc6b, trpv6, unc93a, vdra, vma22, wfs1a,
wfs1b, wnk3, wnk4a, wnt5b, wwox, xpr1b, yap1, yy1b, zgc:162608, zgc:56622, zng1a

GO term: chemical homeostasis
Any biological process involved in the maintenance of an internal steady state of a chemical.
Identifier: GO:0048878
Parent terms: is a homeostatic process
Child terms with annotated genes: carbohydrate homeostasis (36); monoatomic ion homeostasis (137); intracellular chemical homeostasis (132); lipid homeostasis (50); inorganic ion homeostasis (117); multicellular organismal-level chemical homeostasis (6)
